Organism: Homo sapiens
Source: Enrichr library lncHUB lncRNA Co-Expression
Set type: genes whose expression correlates most with the named gene across public RNA-seq samples
Resource: https://amp.pharm.mssm.edu/lnchub/

Genes (100):
AADAC, ABCB11, ABCC2, ABCC3, ACAD8, ACO1, ADH6, ADK, AKR1C4, ANGPTL3, ANKRD13C, AQP9, ARL9, CAV1, CCL13, CCN5, CDKL2, CFLAR, CHMP2B, CHMP5, CLDN11, COX7B2, CPB2, CPN2, CSF2,
DCBLD1, DEPDC7, DPP4, DPP9, EPB41L5, FGF5, FST, GLB1L3, GLCCI1, H4C7, HPD, HRCT1, HSD11B1, ICAM4, IKBKG, IL31RA, KPNA7, KRT14, LAMB3, LY6K, MAT1A, MEIKIN, MELK, MMP28, MTTP,
MYO1B, NOL6, NRG1, NUP210L, NUP58, OR10A3, OR10A6, OR4M2, OR6F1, OSGIN1, PAH, PANX1, PAQR9, PIP5KL1, PIWIL3, PON3, PSG9, PTPRQ, PTX3, PYDC2, RABEPK, RHOD, RRAS2, SAMSN1, SERPINB7,
SERPINE1, SHISA3, SLC1A7, SLC38A9, SLCO1B1, SPMAP2L, SSX1, SSX2, SSX2B, SSX7, SUN3, TAC4, TENM2, TEX13A, THSD1, TMED5, TMEM156, TTPA, UBAP1, UGT2B4, VHLL, VKORC1L1, XAGE1B, XKRX, ZDHHC18

Gene set: LINC02336
